Organism: Candida albicans SC5314
Source: Candida Genome Database phenotype annotations

Genes whose perturbation gives this phenotype (1):
- CHK1 (Chk1p): null, homozygous diploid, classical genetics PMID:39290132

Phenotype: resistance to chemicals: increased (dimethylaminododecyl methacrylate)
Parent terms: is a resistance to chemicals: increased
